GOMF_IDP_PHOSPHATASE_ACTIVITY
Homo sapiens, MSigDB 2026.2.Hs, GO molecular function

IDP phosphatase activity

Exact source: GO:1990003

Members (7):
- CANT1 (calcium activated nucleotidase 1)
- ENTPD1 (ectonucleoside triphosphate diphosphohydrolase 1)
- ENTPD2 (ectonucleoside triphosphate diphosphohydrolase 2)
- ENTPD3 (ectonucleoside triphosphate diphosphohydrolase 3)
- ENTPD5 (ectonucleoside triphosphate diphosphohydrolase 5)
- ENTPD6 (ectonucleoside triphosphate diphosphohydrolase 6)
- NUDT16 (nudix hydrolase 16)
